Organism: Homo sapiens
Source: MSigDB 2026.2.Hs, Human Phenotype Ontology

Members (39):
- ABCA1 (ATP binding cassette subfamily A member 1)
- ACY1 (aminoacylase 1)
- ALPK3 (alpha kinase 3)
- ARHGAP19 (Rho GTPase activating protein 19)
- CCNQ (cyclin Q)
- CLP1 (cleavage factor polyribonucleotide kinase subunit 1)
- COG4 (component of oligomeric golgi complex 4)
- CREBBP (CREB binding lysine acetyltransferase)
- CTNNB1 (catenin beta 1)
- DDHD2 (DDHD domain containing 2)
- DDR2 (discoidin domain receptor tyrosine kinase 2)
- DKK1 (dickkopf Wnt signaling pathway inhibitor 1)
- EP300 (EP300 lysine acetyltransferase)
- EXT1 (exostosin glycosyltransferase 1)
- EXT2 (exostosin glycosyltransferase 2)
- FBLN1 (fibulin 1)
- FBXO11 (F-box protein 11)
- FEM1B (fem-1 homolog B)
- FOXF1 (forkhead box F1)
- HMGA2 (high mobility group AT-hook 2)
- HNRNPK (heterogeneous nuclear ribonucleoprotein K)
- IL11RA (interleukin 11 receptor subunit alpha)
- KDM1A (lysine demethylase 1A)
- LEMD3 (LEM domain containing 3)
- LRRC7 (leucine rich repeat containing 7)
- MAU2 (MAU2 sister chromatid cohesion factor)
- NFIA (nuclear factor I A)
- NOTCH2 (notch receptor 2)
- NOTCH3 (notch receptor 3)
- NRAS (NRAS proto-oncogene, GTPase)
- POLR1A (RNA polymerase I subunit A)
- RAI1 (retinoic acid induced 1)
- RBM8A (RNA binding motif protein 8A)
- RUNX2 (RUNX family transcription factor 2)
- SETD2 (SET domain containing 2, histone lysine methyltransferase)
- SH2B1 (SH2B adaptor protein 1)
- SPARC (secreted protein acidic and cysteine rich)
- TBX6 (T-box transcription factor 6)
- TM2D3 (TM2 domain containing 3)

Set: HP_SYRINGOMYELIA
Syringomyelia. Dilated, glial-lined cavity in spinal cord. This cavity does not communicate with the central canal, and usually is between the dorsal columns unilaterally or bilaterally along the side of the cord. [https://orcid.org/0009-0006-4530-3154]
Exact source: HP:0003396
